Organism: Mus musculus
Source: Mouse Genome Informatics, Mammalian Phenotype annotations of single-gene genotypes

Genes whose perturbation gives this phenotype (5):
- Dlg5 (discs large MAGUK scaffold protein 5): Dlg5<tm1Vv>/Dlg5<tm1Vv> PMID:17765678
- Sox2 (SRY (sex determining region Y)-box 2): Sox2<tm2Skn>/Sox2<tm3Skn> PMID:15240551
- Vax1 (ventral anterior homeobox 1): Vax1<tm1Grl>/Vax1<tm1Grl> PMID:15590934
- Msi1 (musashi RNA-binding protein 1): Msi1<tm1Okn>/Msi1<tm1Okn> PMID:12407178
- Hydin (HYDIN, axonemal central pair apparatus protein): Hydin<hy3>/Hydin<hy3> PMID:4784576

Further genes annotated to more specific terms (41):
- Ak9 (adenylate kinase 9)
- Arl6 (ADP-ribosylation factor-like 6)
- Bbs1 (Bardet-Biedl syndrome 1)
- Bbs7 (Bardet-Biedl syndrome 7)
- Bicd2 (BICD cargo adaptor 2)
- Ccdc39 (coiled-coil domain containing 39)
- Ccdc88c (coiled-coil domain containing 88C)
- Ccp110 (centriolar coiled coil protein 110)
- Cep55 (centrosomal protein 55)
- Cetn2 (centrin 2)
- Cfap54 (cilia and flagella associated protein 54)
- Cfap70 (cilia and flagella associated protein 70)
- Col18a1 (collagen, type XVIII, alpha 1)
- Cwh43 (cell wall biogenesis 43 C-terminal homolog)
- Dll3 (delta like canonical Notch ligand 3)
- Dnaaf2 (dynein, axonemal assembly factor 2)
- Dnaaf5 (dynein, axonemal assembly factor 5)
- Dnah9 (dynein, axonemal, heavy chain 9)
- E2f5 (E2F transcription factor 5)
- Foxj1 (forkhead box J1)
- Gmnc (geminin coiled-coil domain containing)
- Hoatz (HOATZ cilia and flagella associated protein)
- Jhy (junctional cadherin complex regulator)
- Kif19a (kinesin family member 19A)
- Kif6 (kinesin family member 6)
- Lpo (lactoperoxidase)
- Mcidas (multiciliate differentiation and DNA synthesis associated cell cycle protein)
- Mks1 (MKS transition zone complex subunit 1)
- Napa (N-ethylmaleimide sensitive fusion protein attachment protein alpha)
- Ntn1 (netrin 1)
- Odad3 (outer dynein arm docking complex subunit 3)
- Pdcd6ip (programmed cell death 6 interacting protein)
- Pfdn5 (prefoldin 5)
- Rfx4 (regulatory factor X, 4 (influences HLA class II expression))
- Rnd3 (Rho family GTPase 3)
- Rsph9 (radial spoke head 9 homolog (Chlamydomonas))
- Tmem67 (transmembrane protein 67)
- Trip6 (thyroid hormone receptor interactor 6)
- Ulk4 (unc-51-like kinase 4)
- Vit (vitrin)
- Zmynd10 (zinc finger, MYND domain containing 10)

Phenotype: abnormal ependyma morphology
any structural anomaly of the cellular membrane that lines the brain ventricles and the central canal of the spinal cord
Identifier: MP:0002653
Parent terms: is a abnormal nervous system morphology
Child terms with annotated genes: abnormal spinal cord ependymal layer morphology (4); abnormal brain ependyma morphology (37); abnormal ependyma motile cilium morphology (33)
